microRNA set: aging (GO:0007568)
Species: Homo sapiens
Database: miEAA, GO Annotations indirect mature

microRNAs (188):
hsa-miR-1-3p hsa-miR-10b-5p hsa-miR-122-5p hsa-miR-1236-3p hsa-miR-1237-3p hsa-miR-124-3p hsa-miR-1248 hsa-miR-1252-5p hsa-miR-128-3p hsa-miR-1295b-3p hsa-miR-1297 hsa-miR-142-3p hsa-miR-142-5p hsa-miR-144-3p hsa-miR-1470 hsa-miR-1539 hsa-miR-155-5p hsa-miR-15a-5p hsa-miR-15b-5p hsa-miR-16-5p hsa-miR-192-5p hsa-miR-194-3p hsa-miR-195-5p hsa-miR-199a-5p hsa-miR-216a-3p
hsa-miR-216b-5p hsa-miR-218-5p hsa-miR-224-5p hsa-miR-2681-3p hsa-miR-26a-5p hsa-miR-26b-5p hsa-miR-27b-3p hsa-miR-29b-2-5p hsa-miR-29b-3p hsa-miR-3074-5p hsa-miR-3124-3p hsa-miR-3125 hsa-miR-3127-5p hsa-miR-3140-3p hsa-miR-3163 hsa-miR-3173-3p hsa-miR-3185 hsa-miR-3193 hsa-miR-329-3p hsa-miR-329-5p hsa-miR-330-3p hsa-miR-335-5p hsa-miR-3529-3p hsa-miR-3617-3p hsa-miR-3617-5p
hsa-miR-362-3p hsa-miR-3622a-5p hsa-miR-3664-5p hsa-miR-3681-3p hsa-miR-3688-3p hsa-miR-3691-3p hsa-miR-376a-5p hsa-miR-3916 hsa-miR-3925-5p hsa-miR-3927-3p hsa-miR-3928-3p hsa-miR-3940-5p hsa-miR-3941 hsa-miR-3974 hsa-miR-410-5p hsa-miR-424-5p hsa-miR-4282 hsa-miR-4287 hsa-miR-4292 hsa-miR-4308 hsa-miR-4310 hsa-miR-4311 hsa-miR-4327 hsa-miR-4423-3p hsa-miR-4464
hsa-miR-4465 hsa-miR-4469 hsa-miR-4476 hsa-miR-4507 hsa-miR-4533 hsa-miR-4643 hsa-miR-4650-3p hsa-miR-4667-3p hsa-miR-4677-3p hsa-miR-4679 hsa-miR-4685-3p hsa-miR-4688 hsa-miR-4709-3p hsa-miR-4713-5p hsa-miR-4717-3p hsa-miR-4748 hsa-miR-4753-3p hsa-miR-4760-5p hsa-miR-4768-5p hsa-miR-4789-3p hsa-miR-4789-5p hsa-miR-4799-5p hsa-miR-484 hsa-miR-490-5p hsa-miR-497-5p
hsa-miR-498-5p hsa-miR-5003-3p hsa-miR-5003-5p hsa-miR-500b-3p hsa-miR-506-5p hsa-miR-5088-3p hsa-miR-5089-5p hsa-miR-5093 hsa-miR-511-3p hsa-miR-513c-5p hsa-miR-514b-5p hsa-miR-5197-3p hsa-miR-548a-5p hsa-miR-548ab hsa-miR-548ad-5p hsa-miR-548ae-5p hsa-miR-548ak hsa-miR-548am-5p hsa-miR-548ap-5p hsa-miR-548aq-5p hsa-miR-548ar-5p hsa-miR-548as-5p hsa-miR-548au-5p hsa-miR-548av-5p hsa-miR-548ay-5p
hsa-miR-548b-5p hsa-miR-548bb-5p hsa-miR-548c-5p hsa-miR-548d-5p hsa-miR-548h-5p hsa-miR-548i hsa-miR-548j-5p hsa-miR-548k hsa-miR-548l hsa-miR-548m hsa-miR-548o-5p hsa-miR-548w hsa-miR-548y hsa-miR-5571-5p hsa-miR-5582-5p hsa-miR-559 hsa-miR-5590-3p hsa-miR-5697 hsa-miR-578 hsa-miR-583 hsa-miR-592 hsa-miR-595 hsa-miR-597-5p hsa-miR-602 hsa-miR-603
hsa-miR-605-5p hsa-miR-6077 hsa-miR-619-5p hsa-miR-624-3p hsa-miR-627-3p hsa-miR-629-3p hsa-miR-641 hsa-miR-6506-5p hsa-miR-6515-3p hsa-miR-6743-5p hsa-miR-6791-5p hsa-miR-6793-5p hsa-miR-6798-5p hsa-miR-6809-3p hsa-miR-6831-5p hsa-miR-6833-3p hsa-miR-6838-5p hsa-miR-6845-3p hsa-miR-6859-5p hsa-miR-6867-3p hsa-miR-6868-3p hsa-miR-6873-3p hsa-miR-6876-5p hsa-miR-6891-5p hsa-miR-6894-5p
hsa-miR-7113-3p hsa-miR-7152-3p hsa-miR-7152-5p hsa-miR-7154-3p hsa-miR-7157-5p hsa-miR-765 hsa-miR-766-5p hsa-miR-7847-3p hsa-miR-8054 hsa-miR-8061 hsa-miR-8064 hsa-miR-8485 hsa-miR-922
